Gene list: Defective SLC35D1 causes Schneckenbecken dysplasia (SCHBCKD)
Species: Homo sapiens
Database: Harmonizome dataset Reactome Pathways
Set type: pathway
Association: protein-pathway associations from curated pathways
Measurement: association by literature curation

Genes (89):
MAT1A, UGT2B28, UGT1A4, GSTA4, MGST1, COMT, GGCT, GLYATL2, OPLAH, UGT2B4, GSTT1, CYP1A2, SULT1C2, SULT2A1, GSTA1, SLC35D1, GGT1, NNMT, GGT7, SLC26A2, ACSM5, GSTT2B, UGT1A9, GSTP1, GSTO2,
SLC35B3, GCLC, UGT2B11, GSTT2, SULT1A2, GSTM3, GLYATL1, NAT1, SULT1A1, GGT5, UGT1A6, UGT1A5, TPMT, UGT2B10, GGT3P, UGT1A8, NAT2, MGST2, GSTA2, UGT1A1, ACSM2A, SULT1E1, GGT6, UGDH, BPNT1,
GSTM4, GSTO1, UGT2B17, SULT1C4, ACSM1, GGT2P, SULT4A1, PAPSS1, UGP2, GSTM2, AHCY, UGT2B15, MGST3, GSTA5, CNDP2, UGT2A1, GSTZ1, GSTM1, GLYAT, UGT1A3, PAPSS2, SULT1B1, MTR, SLC26A1, UGT2B7,
SLC35B2, ACSM2B, GSTM5, HPGDS, MAT2B, SULT1A3, GCLM, UGT1A7, GSTA3, MTRR, ACSM4, MAT2A, SULT2B1, GSS
